Organism: Danio rerio
Source: Gene Ontology annotations
Aspect: biological process
Evidence codes: ISS sequence or structural similarity

Genes annotated directly (1):
- ddrgk1 (DDRGK domain containing 1): involved in, ISS

Further genes annotated to more specific terms (3):
- insig1 (insulin induced gene 1)
- kdelr2a
- kdelr3

GO term: protein localization to endoplasmic reticulum
A process in which a protein is transported to, or maintained in, a location within the endoplasmic reticulum.
Identifier: GO:0070972
Synonyms: protein localisation in endoplasmic reticulum; protein localization in endoplasmic reticulum; protein localization in ER
Parent terms: is a protein localization to organelle
Child terms with annotated genes: maintenance of protein localization in endoplasmic reticulum (3)
